N-acetylmuramoyl-L-alanine amidase activity
Xenopus tropicalis, Gene Ontology annotations

Catalysis of the hydrolysis of the link between N-acetylmuramoyl residues and L-amino acid residues in certain bacterial cell-wall glycopeptides.

Identifier: GO:0008745
Parent terms: is a hydrolase activity, acting on carbon-nitrogen (but not peptide) bonds, in linear amides; is a peptidoglycan muralytic activity
Aspect: molecular function
Evidence codes: IBA biological aspect of ancestor; IEA electronic annotation

Genes annotated directly (3):
- pglyrp1 (peptidoglycan recognition protein 1): enables, IEA; IBA
- pglyrp1l (pglyrp1 protein like gene 1): enables, IEA; IBA
- pglyrp2 (peptidoglycan recognition protein 2): enables, IEA; IBA
